Transcription factor: YY1 (YY1 transcription factor) (part 6 of 9)
Species: Homo sapiens
Database: UniBind robust binding sites
Method: ChIP-seq peaks with a well-placed motif match, within 1000 bases of a transcription start site; from most of the collection's experiments

Genes with a site, most supported first, continued:
MIR4521, PFAS, SLC25A35, KRABD2, AC135178.4, GAS7, SCO1, ADPRM, AC015908.2, ENSG00000289964, ENSG00000263684, ARHGAP44, ARHGAP44-AS1, ELAC2, AC005304.1, UBB, ENSG00000239203, NT5M, SLC5A10, ENSG00000262074, ALDH3A1, AC015726.2, LINC03146, TNFAIP1, IFT20,
SARM1, AC010761.2, AC010761.5, FLOT2, AC024267.6, RPL21P123, AC127024.2, CRLF3, ENSG00000264148, ENSG00000266865, LOC107984974, COPRS, ENSG00000265574, AC022706.1, SLFN12L, ENSG00000267592, CCL3, GGNBP2, AATF, SOCS7, ARHGAP23, EPOP, LASP1NB, CDK12, GRB7,
ORMDL3, LRRC3C, AC090844.2, NR1D1, RARA-AS1, TNS4, KRT15, P3H4, ZNF385C, KAT2A, STAT5A, HSD17B1-AS1, TUBG2, MEOX1, RUNDC3A, FAM171A2, ITGA2B, FZD2, DBF4B, ADAM11, GJC1, C1QL1, HEXIM2-AS2, ENSG00000261575, WNT9B,
MYL4, SP6, AC018521.4, ENSG00000289599, MIR3185, RNU1-42P, MYCBPAP, AC021491.1, AC091062.1, HLF, PCTP, ENSG00000286732, DYNLL2, DYNLL2-DT, MIR4736, VMP1, PTRH2, ENSG00000280852, TBX2, ENSG00000267280, AC005746.2, TANC2, ACE, ENSG00000279369, ERN1,
ENSG00000289957, ENSG00000265982, MIR6080, CACNG4, ENSG00000289877, KPNA2, ABCA9-AS1, ABCA5, ENSG00000230258, SLC39A11, NUP85, ENSG00000265342, AC087749.2, UNK, MIR4738, CDK3, ST6GALNAC2, AC111170.1, SYNGR2, NPTX1, CEP131, SLC38A10, ENSG00000185168, MIR4740, NPB,
MAFG-AS1, RAC3, AC129510.1, WDR45B, ENSG00000279613, RAB40B, ENSG00000289945, METRNL, AP001178.1, TMEM200C, LOC121725015, AP001021.3, PTPRM, RAB12, GACAT2, AP001033.3, RAB31, AC006238.1, ENSG00000267733, PTPN2, RNMT, MIMS1, GREB1L, GREB1L-DT, SLC35D4,
RMC1, OSBPL1A, ZNF521, LOC105372045, RNF125, ENSG00000263917, NOL4, MOCOS, COSMOC, FHOD3, CELF4, LOC124904288, LINC01902, KC6, AC100847.1, SEC11C, SERPINB8, LOC105372165, DSEL, DSEL-AS1, TMX3, RTTN, LOC105372180, CBLN2, ENSG00000266256,
ENSG00000276397, CTDP1, CTDP1-DT, AC068473.5, RBFA, AC090360.1, FGF22, R3HDM4, AC005391.1, CNN2, EFNA2, GAMT, APC2, LINGO3, ZNF77, GIPC3, CACTIN, AC004637.1, APBA3, EBI3, AC005339.1, ENSG00000290068, PLIN3, UHRF1, VMAC,
ENSG00000267314, CTXN1, ENSG00000269139, CD320, ENSG00000267986, ADAMTS10, NFILZ, ZNF558, MBD3L1, AC008734.2, ZNF266, ENSG00000287275, ENSG00000267741, OLFM2, ANGPTL6, PPAN, SNORD105, PPAN-P2RY11, ICAM3, PLPPR2, ZNF627, ENSG00000289985, ZNF441, ZNF491, AC008543.5,
ENSG00000267179, ZNF799, ENSG00000268744, ZNF443, ENSG00000268870, ENSG00000269242, AC018761.3, GCDH, ENSG00000267582, BRME1, CC2D1A, IL27RA, AC022098.2, ENSG00000266913, ADGRE5, PKN1, NDUFB7, ADGRE2, SYDE1, NWD1, OCEL1, TMEM221, JAK3, ENSG00000269145, PGPEP1,
TMEM59L, ENSG00000289297, VN1R90P, AC005381.1, URI1, ENSG00000267760, CEBPA, CEBPA-DT, UBA2, LOC124904695, ZNF302, SCGB2B2, ENSG00000279329, SCN1B, FXYD7, AD000090.1, NFKBID, ZNF382, AC020928.2, AC016590.1, AC016590.4, AC104534.1, AC011455.1, ENSG00000290031, MIR4530,
RPS16, FBL, MAP3K10, TTC9B, SERTAD3-AS1, ARHGEF1, MEGF8, AC011497.1, CEACAM1, ZNF575, ZNF576, SRRM5, KCNN4, MIR4531, NECTIN2, RELB, AC008635.1, AC010519.1, ODAD1, AC008403.3, SEC1P, C19orf73, TEAD2, FLT3LG, ENSG00000273189,
SNORD35B, BCL2L12, IRF3, ADM5, ENSG00000142539, MYBPC2, KLK1, MIR371A, MIR372, MIR373, LOC124904767, MIR371B, ENSG00000228323, PRPF31, TFPT, RPS9, AC245052.1, RDH13, PPP6R1, BRSK1, ZNF628, ENSG00000269859, ZSCAN5A-AS1, ZNF419, ENSG00000268107,
ZNF773, ZNF530, TPRG1LP1, ZSCAN1, ALKAL2, TMEM18, TMEM18-DT, ENSG00000236008, ENSG00000243491, GRHL1, LOC105373422, NOL10, RN7SL832P, LOC105373429, ENSG00000231031, KLHL29, RPS13P4, PFN4, ENSG00000276087, EFR3B, LINC01381, ENSG00000289567, DTNB, ENSG00000217643, SELENOI,
ADGRF3, MAPRE3, KHK, SLC30A3, LOC105374378, AC074011.1, CLIP4, MEMO1, TMEM178A, HAAO, ENSG00000288886, AC010883.3, EPAS1, LINC02583, LOC124906002, ENSG00000284608, MCFD2-AS1, AC008280.3, TSPYL6, CIMIP6, ENSG00000289627, EML6, MTIF2, VRK2, AC068193.1,
ENSG00000233891, LOC107985767, ENSG00000289855, B3GNT2, VPS54, PELI1, LINC02579, LINC03050, ENSG00000214533, ENSG00000226819, APLF, FBXO48, LINC01890, AC016700.3, ENSG00000225392, ENSG00000235035, ENSG00000289615, SPR, FBXO41, DCTN1, TMSB10, VAMP5, TMEM150A, ENSG00000232504, CD8A,
ADRA2B, LOC124900516, MGAT4A, AC079447.1, C2orf15, RNF149, MIR5696, SLC9A2, LINC01159, CCDC138, MERTK, POLR1B, IL1A, RNU6-1180P, PAX8, CCDC93, ENSG00000279227, CYP27C1, AC068282.2, FAM168B, LINC03124, CDRT15P3, NCKAP5-AS2, QTMAN, ENSG00000232606,
ENSG00000287115, ORC4, MBD5, LYPD6, CD302, AC009961.4, PLA2R1, AC008063.2, IFIH1, SCN3A, FASTKD1, ENSG00000214369, ATP5MC3, CERKL, ENSG00000224063, ENSG00000226553, MIR1245A, MIR1245B, ASNSD1, ASDURF, ENSG00000286165, NEMP2, NEMP2-DT, AC005540.1, STAT4,
LINC01825, STK17B, PGAP1, AC011997.1, BOLL, PLCL1, ENSG00000289026, CARF, WDR12, NRP2, PPIAP68, ZDBF2, ADAM23, MAP2, RPE, KANSL1L, AC006994.2, ENSG00000230695, CDK5R2, DNPEP, DNPEP-AS1, AC079834.2, CT75, RNF228, COL4A4,
COL4A3, SP110, ENSG00000230385, C2orf72, AC017104.1, ENSG00000277986, MIR1244-1, ECEL1P2, ECEL1, LOC101927896, ACKR3, D2HGDH, AC114730.1, PDCD1, SRXN1, SCRT2, ENSG00000270299, RAD21L1, SIRPA, ENSG00000226644, ENSG00000286022, AL121899.4, ENSG00000256566, UBOX5-AS1, UBOX5,
FASTKD5, LZTS3, RNF24, RPL21P2, ADRA1D, RPS4XP2, TMEM230, CRLS1, MCM8-AS1, SYNCRIPP1, ANKEF1, AL109837.2, BTBD3, ISM1, TASP1, AL035045.1, KAT14, PET117, DTD1-AS1, NKX2-4, LOC105372558, GZF1, CST9, ENSG00000226465, TTLL9,
AL133343.1, SUN5, CBFA2T2, ACTL10, ASIP, DYNLRB1, EDEM2, EIF6, SPAG4, LOC124904972, DLGAP4, ENSG00000235044, VSTM2L, SGK2, HNF4A-AS1, NEURL2, PLTP, SLC12A5-AS1, SLC35H1, LOC124904917, LOC100131496, PREX1, RIPOR3, NFATC2, CYP24A1,
TFAP2C, ENSG00000215440, PPP1R3D, RPS21, RPS21-DT, ENSG00000275437, RBBP8NL, LOC105372710, SLC17A9, PTK6, FNDC11, ARFRP1, ZGPAT, ENSG00000273154, ZBTB46, DNAJC5, C20orf204, AP000477.2, LTN1, AP000255.1, EVA1C, TMEM50B, SLC5A3, MRPS6, ENSG00000272657,
CHAF1B, RIPPLY3, AP001407.1, DSCR4, DSCR8, ETS2, BACE2, MIR3197, MX2, MX1, LINC00112, LINC00479, AP001619.1, AP001046.1, LINC01679, ENSG00000182912, SLX9, LINC01547, BX322557.1, LOC128092249, IL17RA, TUBA8, USP18, AC006547.2, TRMT2A,
RANBP1, ZNF74, BCRP2, IGLV1-51, ZNF280B, PRAME, PRAME-AS, IGLV3-19, RAB36, ADORA2A, SGSM1, ASPHD2, TPST2, AL121885.1, MN1, NEFH, AC000035.1, THOC5, ASCC2, LIF, LIF-AS2, INPP5J, YWHAH-AS1, RFPL2, Z82244.2,
APOL4, APOL1, AL022313.2, IL2RB, ENSG00000235237, MFNG, CDC42EP1, SH3BP1, ENSG00000285304, TMEM184B-AS1, CSNK1E, ENSG00000286440, KDELR3, JOSD1, APOBEC3H, AL031590.1, SYNGR1, SLC25A17, EP300-AS1, ZC3H7B, ENSG00000184068, ENSG00000227370, A4GALT, Z82214.1, SULT4A1,
LINC00229, PRR5-ARHGAP8, WNT7B, CDPF1, ENSG00000289858, CERK, PIM3, TRABD, ENSG00000288871, MAPK11, ADM2, CRBN, ITPR1, ITPR1-DT, GHRL, SEC13, SLC6A11, HRH1, SNORA7A, HDAC11, HDAC11-AS1, LINC01267, LINC02011, SATB1, ENSG00000238225,
ENSG00000271943, AZI2, ZCWPW2, CMTM7, CMTM6, IGBP1P3, STAC, TRANK1, SCN5A, HIGD1A, ENSG00000280571, POMGNT2, AC006058.3, ZNF35, LOC124906378, SLC6A20, ENSG00000288720, CCRL2, CCR5AS, TMIE, SCAP, NME6, ENSG00000289043, KLHDC8B, AMT,
DAG1, SLC38A3, MIR6872, RASSF1-AS1, CISH, PCBP4, ALAS1, PHF7, BAP1, STIMATE, STIMATE-MUSTN1, CACNA1D, CHDH, IL17RB, WNT5A, CCDC66, AC097358.2, IL17RD, APPL1, HESX1, RPP14, HTD2, GPR27, ENSG00000285708, ENSG00000163602,
ROBO1, CADM2, CPOX, ST3GAL6, ENSG00000239445, ALCAM, BBX, LINC01215, RNU6-1236P, CD96, AC117509.1, TAGLN3, C3orf52, ZDHHC23, AC128687.2, ZBTB20-AS4, B4GALT4, ARHGAP31, ADPRH, FSTL1, GOLGB1, ENSG00000288868, SEMA5B, ITGB5, SLC41A3,
SLC41A3-AS1, PODXL2, ENSG00000285600, MGLL, ISY1, ISY1-RAB43, ENSG00000288996, RPL32P3, PLXND1, ENSG00000250129, CLDN18, NME9, FOXL2, FOXL2NB, NMNAT3, SPSB4, PXYLP1, CHST2, PLOD2, GYG1, HPS3, TM4SF1, SETP11, SHOX2, LOC100287290,
B3GALNT1, SPTSSB, GPR160, LOC102724479, NAP1L5P1, AC104640.1, LINC00578, KCNMB2, ENSG00000240429, B3GNT5, KLHL24, AC131235.3, IGF2BP2, DNAJB11, TBCCD1, RFC4, RPL39L, BCL6-AS1, IL1RAP, ENSG00000223812, ENSG00000229155, LOC102724877, ENSG00000232874, FAM43A, ENSG00000289747,
ENSG00000260261, PCYT1A, RNF168, TNIP2, ADD1, ENSG00000284727, ENSG00000290888, EVC, SORCS2, SH3TC1, RNA5SP155, ENSG00000250573, NKX3-2, NCAPG, DCAF16, SLIT2, LOC105374524, AC097716.1, ARAP2, ARAP2-AS1, PGCKA1, RNA5SP158, UGDH-AS1, PDS5A, UCHL1,
UCHL1-DT, TMEM33, ENSG00000249771, GUF1, ATP10D, ENSG00000286294, CORIN, CNGA1, NIPAL1, TXK, DCUN1D4, KIT, NMU, AC069307.1, NOA1, ENAM-AS1, MOB1B, MOB1B-AS1, BTC, PARM1, NUP54, ENSG00000286074, SCARB2, SOWAHB, ENSG00000289379,
ENSG00000284516, CDS1, ENSG00000248817, AC097520.2, SMARCAD1, SMARCAD1-DT, BMPR1B, ENSG00000260641, DNAJB14, ENSG00000248161, TACR3, AC004069.1, PAPSS1, RPL34, RPL34-DT, MCUB, ENSG00000243280, AP1AR, ENSG00000260526, NEUROG2-AS1, NEUROG2, MIR302C, MIR302D, MIR367, MIR302A,
MIR302CHG, MIR302B, ARSJ, SEC24D, NDNF, ENSG00000250344, FAT4, AC097462.3, LOC101927259, AC093916.1, GAB1, MIR3139, LSM6, FHIP1A-DT, CTSO, GRIA2, PPID, MARCHF1, SPOCK3, HPF1, AC079768.2, ENSG00000177822, ING2, ENSG00000249679, CCDC110,
SLC12A7, ENSG00000279908, LPCAT1, IRX4, NSUN2, SRD5A1, FBXL7, TARS1, AMACR, ENSG00000289791, PRLR, CPLANE1, CPLANE1-AS1, WDR70, MIR3650, DAB2, ENSG00000289699, PTGER4, ENSG00000289540, NIM1K, CCL28, PAIP1, NNT, ENSG00000248092, PDE4D-AS1,
AC024581.1, AC093248.1, CCDC125, ENSG00000215006, AK6, RAD17, TAF9, FOXD1, ARHGEF28, TENT2, ENSG00000238254, RASGRF2, ENSG00000251450, SSBP2, ENSG00000285190, LUCAT1, ENSG00000250049, AC020900.1, ST8SIA4, ENSG00000289912, FBXL17, ENSG00000286503, TSLP, AC010275.1, SEMA6A-AS2,
ENSG00000242814, SLC12A2-DT, CHSY3, ENSG00000251680, RAD50, SOWAHA, PITX1, AC008406.3, SLC25A48, ENSG00000277524, SMIM32, KLHL3, PKD2L2, ENSG00000250159, STING1, LOC124900193, ENSG00000283602, HARS2, HARS1, PCDHA4, PCDHB2, PCDHB9, PCDHGB3, FCHSD1, AC005753.1,
AC005753.3, RNF14, ARHGAP26, MIR145, ARHGEF37, MIR378A, MYOZ3, ENSG00000250309, NIPAL4, ENSG00000285868, SOX30, CCNJL, FBLL1, TLX3, LOC105377727, LINC01944, ERGIC1, ATP6V0E1, UNC5A, UIMC1, FGFR4, DOK3, COL23A1, RASGEF1C, FOXC1,
SERPINB1, SERPINB9, TUBB2A, AL136307.1, DSP, DSP-AS1, AL359378.1, C6orf52, TMEM14C, TMEM170B, ENSG00000145979, ENSG00000289257, RANBP9, MCUR1, GMPR, KIAA0319, TDP2, ACOT13, ENSG00000216331, H2AC10P, H2BC10, ENSG00000290789, H3C9P, MIR3143, H2BC14,
H2AC14, H2BC15, H2AC15, ENSG00000286819, Z98745.2, SCAND3-AS1, OR2P1P, HLA-F, ENSG00000225864, AL645939.5, RNF39, HLA-E, PPP1R18, NRM, FLOT1, ENSG00000272273, PSORS1C2, CCHCR1, HLA-C, ENSG00000288813, HLA-B, ENSG00000288587, LSM2, HSPA1B, ENSG00000289829,
WHR1, DXO, PRRT1, PPT2, PPT2-EGFL8, LOC100507547, ENSG00000285085, HLA-DMA, ENSG00000248993, CUTA, BAK1, TCP11, FANCE, TEAD3, LHFPL5, SRPK1, PNPLA1, LRFN2, ENSG00000124593, FRS3, PRICKLE4, C6orf132, BICRAL, CNPY3, ENSG00000287825,
KLHDC3, MEA1, RUNX2, ENSG00000271857, CLIC5, TNFRSF21, ENSG00000270761, TRAM2, TRAM2-AS1, LOC730101, ENSG00000216775, TMEM14A, RN7SK, FAM135A, FAM135A-AS1, LOC100422453, HTR1B, ENSG00000111850, ENSG00000220960, MANEA, MANEA-DT, NDUFAF4, HACE1, ENSG00000271099, NR2E1,
ARMC2, CEP57L1, MICAL1, RNU6-1115P, LINC02527, CCN6, ENSG00000236347, CENPW, RSPO3, MTCL3, ENSG00000255330, AL583803.1, ENPP1, CCN2, SNORA33, SNORD100, LOC128092253, AL355881.1, ENSG00000220412, LOC124900217, LOC102723690, HIVEP2, ENSG00000232618, ENSG00000229017, TUBB8P2,
FUCA2, STX11, RAB32, SASH1, ENSG00000236591, AL031056.1, ULBP2, ZBTB2, AL590867.1, TIAM2, SNX9, DYNLT1, EZR-AS1, FNDC1, FNDC1-AS1, SLC22A3, LPAL2, LOC124901457, DLL1, FAM20C, AC093627.3, AC102953.2, MAFK, LFNG, LINC02983,
ENSG00000273084, ENSG00000235944, ENSG00000291099, EIF2AK1, ICA1, ENSG00000229970, ENSG00000244239, VWDE, RAPGEF5, ENSG00000289109, NFE2L3, SNX10-AS1, ENSG00000286507, HOTAIRM1, ENSG00000276528, HOXA3, ENSG00000272801, ENSG00000273433, HOXA11, GGCT, TRGV5, TRG-AS1, ENSG00000188185, CDK13, ENSG00000259826,
ENSG00000290065, BLVRA, OGDH, H2AZ2-DT, GRB10, LINC01446, CHCHD2, ENSG00000224458, ENSG00000232727, BNIP3P11, ENSG00000272693, CALN1, VPS37D, ENSG00000225969, CLDN3, LIMK1, LAT2, AC211433.2, GTF2IRD2, PMS2P3, HIP1, ENSG00000289059, ENSG00000232756, SEMA3D, COL1A2,
PON3, ENSG00000290101, DLX6, SDHAF3, TECPR1, PTCD1, CPSF4, ZNF789, TRIM4, LOC105375423, ZNF3, CASTOR3P, PMS2P1, ENSG00000272752, ENSG00000290682, NYAP1, AC092849.3, PCOLCE, PCOLCE-AS1, ACTL6B, AC073517.1, NFE4, ARMC10, ENSG00000235354, RELN,
NAMPT, NAMPT-AS1, SAMTOR, ENSG00000226962, ANKRD7, CPED1, FAM3C, CADPS2, SND1-IT1, LRRC4, PRRT4, HILPDA, HILPDA-AS1, ENSG00000273184, ATP6V1F, FLNC-AS1, IRF5, ENSG00000242162, AC011005.4, ENSG00000290319, AC083862.2, AC083862.3, AC091736.1, KLRG2, ENSG00000239944,
TRBV13, EPHB6, SOFU1, TAS2R40, AC073342.2, PDIA4, LOC155060, ENSG00000188707, KCNH2, AC010973.2, TMUB1, LOC389602, PTPRN2, NCAPG2, LINC03021, MSRA, ENSG00000260093, AC034111.2, ENSG00000253695, PINX1, TDH-AS1, ENSG00000269954, NEIL2, NAT1, NUDT18,
HR, HRURF, PDLIM2, ENSG00000253535, AC107373.2, NEFL, BNIP3L, PNMA2, TRIM35, RAB11FIP1, EIF4EBP1, STAR, AC087623.3, FGFR1, AC069120.1, PLEKHA2, TCIM, NKX6-3, VDAC3, RGS20, LYN, PENK, PENK-AS1, LOC105375851, ENSG00000285655,
LOC100288001, PRDM14, EYA1, RDH10, RPL7, TMEM70, MIR2052HG, ZFHX4-AS1, PKIA, HEY1, LINC01607, MIR5708, AC012533.1, LRRCC1, CA13, ENSG00000258256, WWP1, WWP1-AS1, NTAN1P2, DCAF4L2, RIPK2, PARAIL, LOC124906712, CIBAR1, CIBAR1-DT,
ENSG00000275386, ESRP1, TSPYL5, POP1, RIDA, ATP6V1C1, AP003550.1, LINC01609, AARD, SAMD12, ENPP2, AC068228.3, SACK1A, ENSG00000253258, FBXO32, TMEM65, NSMCE2, WASHC5, MIR1204, MIR5194, LOC124902026, PTK2, SLC45A4, ASTILCS, ENSG00000289411,
LYNX1, LYNX1-SLURP2, ENSG00000272172, EPPK1, ADCK5, CPSF1, AC233992.3, C8orf82, ZNF34, ZNF7, DMRT1, DMRT2, SLC1A1, JAK2, RIC1, INCR1, AL354707.1, AL161449.2, ATP5PDP3, BNC2, ACER2, AL391834.3, FOCAD-AS1, IFNWP19, ELAVL2,
SMU1, ENSG00000227383, DNAI1, FAM219A, ARID3C, AL162231.2, LOC730098, ENSG00000261215, FANCG, CD72, SIT1, CREB3, HRCT1, GNE, TJP2, MAMDC2-AS1, ENSG00000289159, GDA, GOLM1, S1PR3, ENSG00000225511, ENSG00000290644, IARS1, ANKRD19P, LOC101929748,
ENSG00000288271, AOPEP, AL157936.1, HSD17B3-AS1, RNU6-1160P, TMOD1, CORO2A, ANKS6, TMEFF1, SLC44A1, ENSG00000226825, FRRS1L, EPB41L4B, PTGR1, RN7SL187P, ZBTB26, GAPVD1, RALGPS1, GARNL3, CFAP157, PTGES2, ENSG00000234789, UBE2V1P4, ENSG00000224988, AL136141.1,
POMT1, PRRT1B, RXRA, LINC02846, ABCA2, DPP7, MIR3621, EXD3, ENTPD8, PNPLA7, MT-TF, MT-RNR1, MT-ND1, MT-TL1, MT-TI, MT-TQ, MT-TM, MT-CO1, MT-TW, MT-TA, MT-TN, MT-TC, MT-TY, MT-ND5, MT-TH,
MT-TS2, MT-TL2, LINC00102, CD99, SHROOM2, CLCN4, MSL3, GPM6B, GLRA2, MOSPD2, FANCB, CA5B, CDKL5, DDX53, ACOT9, PDK3, ARX, ENSG00000230227, ENSG00000238123, CXorf38, MAOB, SLC9A7, SYN1, ELK1, SSX1,
ENSG00000288908, KCND1, PLP2, PAGE1, CCNB3, FAM156A, KANTR, AL591212.1, IQSEC2, PAGE5, FAAH2, AMER1, AL356317.2, ZC4H2, OPHN1, PJA1, RAB41, DLG3-AS1, SLC16A2, ENSG00000232332, POF1B, RAB40A, TCEAL3, TCEAL1, ENSG00000289923,
IL13RA1, SLC25A43, UBE2A, NKRF, ENSG00000289864, TMEM255A, SMARCA1, ZDHHC9, ELF4, SNORD61, ZIC3, L1CAM, AC245140.3, PLXNA3, LAGE3, G6PD, MPP1, UTY, FAM41C, AL645608.2, TNFRSF18, TMEM278, VWA1, MIB2, AL691432.2,
GNB1-DT, CFAP74, ENSG00000233542, GABRD, PLCH2, AL139246.4, PRDM16, NPHP4, GPR153, ENSG00000228750, RNU1-8P, AL359881.3, SLC2A5, PIK3CD-AS2, MTOR, FBXO44, TNFRSF8, RNU6-777P, RPL23AP89, AC254633.1, FHAD1, DNAJC16, ENSG00000237301, ENSG00000235084, FBLIM1,
EPHA2, ENSG00000227959, ARHGEF19, NECAP2, CROCCP2, BX284668.6, ENSG00000290122, LINC02783, ARHGEF10L, MIR4695, ALDH4A1, HTR6, LOC124903871, MUL1, KIF17, SH2D5, AL663074.1, NBPF3, ALPL, RAP1GAP, WNT4, ENSG00000285873, EPHB2, HTR1D, LOC107984928,
MYOM3, CLIC4, ENSG00000284657, LDLRAP1, SELENON, ZPLD2P, SLC9A1, MAP3K6, LOC105376892, STX12, AL020997.2, EYA3, ENSG00000228589, ENSG00000228943, LOC400748, FABP3, ENSG00000290045, ENSG00000229259, SYNC, FNDC5, HPCA, ENSG00000278966, CSMD2, C1orf94, GJB3,
CLSPN, AL139286.2, MNMIP1, EPHA10, GJA9, LINC02811, ZFP69, KCNQ4, ENSG00000287587, EBNA1BP2, CFAP57, MIR6733, ELOVL1, ENSG00000288772, DMAP1, KIF2C, AKR1A1, KLHL27, MAST2, LURAP1, CYP4X1, CMPK1, NRDC, RAB3B, CC2D1B,
AL513218.2, SHISAL2A, ECHDC2, ENSG00000230953, CDCP2, ENSG00000227453, ACOT11, TTC22, RPL23AP85, DAB1, TACSTD2, ENSG00000237352, RNU6-1177P, ROR1, ROR1-AS1, MIR101-1, MIR3671, GNG12, AL033530.1, PIN1P1, LINC01788, LOC105378798, LHX8, RABGGTB, MSH4,
ST6GALNAC5, DNAJB4, AC103591.3, AL035706.1, TTLL7, RPF1, AC092807.2, ZNHIT6, CLCA3P, ENSG00000286758, LRRC8C, LRRC8C-DT, ENSG00000271949, ENSG00000225446, LINC02609, BTBD8, H3P3, LOC124904219, ENSG00000224093, ENSG00000233482, AC104453.1, DPH5, DPH5-DT, OLFM3, PSRC1,
SYPL2, SLC6A17, CYMP-AS1, CD53, CIMAP3, CTTNBP2NL, RHOC, ENSG00000229020, AP4B1, DCLRE1B, SYT6, DENND2C, VANGL1, MIR548AC, ENSG00000270719, AL359915.1, LINC01780, SEC22B, RNVU1-4, RNVU1-14, AC245014.3, AC243547.2, NBPF12, RNVU1-8, FMO5,
RNVU1-7, NBPF11, RNVU1-3, PDE4DIP, ENSG00000203804, SEMA6C, ENSG00000289288, RN7SL444P, AL391069.1, FLG-AS1, ENSG00000183586, S100A6, S100A14, MIR6737, TPM3, TDRD10, SHE, PBXIP1, SHC1, EFNA1, ENSG00000287839, ARHGEF2-AS2, UBQLN4, RAB25, MEX3A,
SEMA4A, BGLAP, ENSG00000288835, AL590666.4, SH2D2A, KRT8P45, SMIM42, CD1D, MNDA, SNHG28, LOC124904434, LINC01133, ARHGAP30, ADAMTS4, UQCRBP2, NUF2, RGS5, LOC127814295, PBX1, ENSG00000225487, AL356441.1, LOC112268276, AL359962.3, RCSD1, AL031733.2,
Z99943.1, ENSG00000250762, SELL, PIGC, RABGAP1L-DT, CRYZL2P, ENSG00000289432, ENSG00000227141, MR1, LINC01686, AL354953.1, NCF2, ENSG00000289099, ENSG00000289581, C1orf21, C1orf21-DT, ENSG00000285847, PTGS2, ENSG00000273129, PLA2G4A, KCNT2, RPL24P5, ENSG00000233040, NR5A2, LOC124900414,
AL691482.3, ENSG00000224671, DYRK3-AS1, IL20, CR2, CR1, SYT14, RNU5A-8P, AL034351.3, ENSG00000233626, VASH2, AL592402.1, FAM177B, DISP1, TLR5, ENSG00000289962, EPHX1, TMEM63A, ENSG00000270598, ENSG00000289348, PSEN2, ENSG00000288674, JMJD4, PRSS38, ENSG00000290037,
PGBD5, LOC124904544, AL713868.1, LOC124904553, RPS15P2, ENSG00000289057, CHRM3, GREM2, MAP1LC3C, LINC01347, ENSG00000224727, LINC02774, ENSG00000232793, ZNF695, ENSG00000286747, ENSG00000227671, ENSG00000226191, ENSG00000289367, AL139280.1, LINC00705, MANCR, ENSG00000287023, ENSG00000289239, AL390294.1, GATA3,
MEIG1, TRDMT1, ENSG00000234961, ST8SIA6, SPAG6, C10orf67, C10orf67-AS1, APBB1IP, JCAD, ENSG00000237797, RN7SL825P, NRP1, ZNF33A, ZNF33B, LOC105378268, ENSG00000259869, SNORD3J, ZNF239, ZNF485, CAP1P2, ZNF32, OR13A1, WASHC2C, ENSG00000290460, GDF10,
ENSG00000254929, RPS6P14, ERCC6, HMGB1P50, TIMM23B-AGAP6, TIMM23B, PARG, ENSG00000254271, ZNF365, ENSG00000285837, LOC283045, LOC124902436, AC022387.2, LRRTM3, ENSG00000289325, TET1, TSPAN15, PSAP, SPOCK2, SNX19P4, ENSG00000227271, ENSG00000272692, AC010997.5, RN7SL284P, LINC00857,
AL603756.1, CDHR1, GRID1, ENSG00000271880, AL136982.7, NUTM2A-AS1, LINC00863, CFL1P1, ANKRD22, ENSG00000275693, ENSG00000280560, PPP1R3C, NOC3L, HELLS, RPS2P36, SLIT1, AVPI1, SFRP5, DNMBP-AS1, CHUK, ENSG00000227492, PAX2, LBX1-AS1, PSD, SUFU,
PCGF6, NEURL1, AL121929.3, ENSG00000289972, SH3PXD2A-AS1, SH3PXD2A, MIR4482, AL360182.2, LOC105378482, AFAP1L2, LOC101927692, SPMIP5, HSPA12A-AS1, SLC18A2, PRLHR, RNU6-728P, AL357127.1, GPR26, NKX1-2, AL157888.1, PTPRE, PPIAP32, JAKMIP3, ENSG00000226900, PRAP1,
MIR6743, ENSG00000289568, SCT, PIDD1, MIR7847, IGF2, MIR4686, ASCL2, ART1, STIM1, STIM1-AS1, MIR4687, TRIM34, TRIM5, TRIM22, LOC101927825, ENSG00000254712, ZNF215, PPFIBP2, AC107884.2, CYB5R2, RIC3, RIC3-DT, RPL21P97, IRAG1,
ENSG00000255400, BTBD10, AC021269.3, NCR3LG1, AC124798.2, ABCC8, ENSG00000287898, DCDC1, RCN1, ENSG00000227160, KIAA1549L, C11orf91, WEE2P1, IFTAP, RAG2, ACCS, SLC35C1, ENSG00000289990, F2, CKAP5, LRP4-AS1, AC021573.1, KF459542.1, AGBL2, ENSG00000254457,
MIR130A, ENSG00000254786, PRPF19, ENSG00000257052, TMEM109, TMEM109-DT, ENSG00000256196, ENSG00000289268, BEST1, LINC02733, INCENP, AP002793.1, LRRN4CL, STX5, STX5-DT, RNU2-2, FERMT3, PYGM, FRMD8, ENSG00000277599, MIR612, ENSG00000289259, ENSG00000279243, MASCRNA, FAM89B,
OVOL1-AS1, AP001107.2, DPP3, CTSF, LRFN4, MIR3163, AP001885.2, TBC1D10C, AP003071.1, ENSG00000255606, AP000439.3, PHOX2A, ENSG00000256007, P2RY2, LOC124902709, LIPT2, LIPT2-AS1, OR2AT2P, KLHL35, ENSG00000255326, MAP6, MOGAT2, WNT11, MYO7A, AP003680.1,
MIR4300HG, DDIAS, ENSG00000254699, NAALAD2, CHORDC1, ENSG00000280367, MAML2, LOC643381, CNTN5, WTAPP1, GRIA4, C11orf65, ENSG00000290078, POU2AF1, LOC100132078, ALG9, CRYAB, BCO2, PTS, NCAM1-AS2, ENSG00000235910, TAGLN, AP000757.2, FXYD6-AS1, CD3D,
CD3G, LOC124900316, LOC124902771, AP001360.1, UBASH3B, ENSG00000255045, TMEM218, ENSG00000289631, EI24, CDON, ENSG00000289398, GLB1L3, SLC6A12, WNT5B, AC005342.2, ITFG2, ENSG00000258325, TEAD4, CCND2, ENSG00000285901, KCNA6-AS1, RN7SL391P, AC005840.2, CD27, ENSG00000276718,
ENSG00000255966, ZNF384, ENSG00000289303, AC125494.3, MIR200CHG, C1R, RBP5, LOC100419928, FAM66C, FAM90A1, ALG1L10P, LOC105369728, ENSG00000291107, CLEC2D, RPL37AP9, H4C16, ERP27, ENSG00000255909, RASSF8, AC022509.3, ENSG00000256557, FAR2-AS1, ENSG00000233381, RPLP2P4, LRRK2,
LINC01779, GXYLT1, NELL2, PLEKHA8P1, ANO6, ENSG00000257906, CCDC184, OR8T1P, DDN-AS1, DHH-AS1, TROAP, ASIC1, LIMA1, TAMALIN, KRT80, KRT7, KRT7-AS, ENSG00000241146, IGFBP6, ENSG00000257808, ITGB7, ESPL1, HOTAIR, HOXC-AS2, AC079313.2,
NEUROD4, PA2G4, ENSG00000274823, TIMELESS, NXPH4, SHMT2, AC137834.2, R3HDM2, R3HDM2-DT, GLI1, MIR616, ARHGEF25, AGAP2, CDK4, LINC03235, ATP23, AC025262.4, WIF1, AC026124.2, ENSG00000256083, RNA5SP362, LINC02408, AC078777.1, IL22, AC020656.2,
MIR3913-1, MIR3913-2, KCNMB4, ENSG00000257991, PHLDA1-AS1, ENSG00000257839, AC124784.1, SYT1, ENSG00000257191, AC091214.1, LINC02823, ENSG00000205056, PLEKHG7, LOC105369908, LOC124900325, MIR5700, LTA4H, AC007513.1, RNU4-41P, ANKS1B, AC078916.1, AC010205.1, RPL9P24, LINC02401, TXNRD1-AS1,
ENSG00000289557, NOPCHAP1, RNU7-94P, POLR3B, RFX4, RIC8B, ENSG00000257545, RPL17P38, SVOP, ENSG00000279630, ALKBH2, LINC01486, C12orf76, TCTN1, CCDC63, VHRT, ENSG00000229186, OAS3, MIR4472-2, PEBP1, RNU4-2, AC003982.1, ENSG00000289831, DDX55, ATP6V0A2,
AC068790.6, NCOR2, DHX37, TOMM6P1, AC122688.2, TMEM132B, ENSG00000256128, STX2, MMP17, ENSG00000255916, ST6GALNAC4P1, ENSG00000260131, GJB6, IFT88, LOC105370103, AL512652.1, SACS, ENSG00000289332, ENSG00000273167, PARP4, AMER2, MTMR6, LINC00543, FLT1, ENSG00000279393,
MTUS2, KATNAL1, LINC00426, TEX26-AS2, FRY, N4BP2L1, ENSG00000234535, SERTM1, LHFPL6, ENSG00000215483, VWA8, VWA8-AS1, TNFSF11, SERP2, ENSG00000225727, RCBTB1, EBPL, SPRYD7, RPS4XP16, CCDC70, DIAPH3, LINC00348, POU4F1, NDFIP2, NDFIP2-AS1,
GPC5, AL354811.1, GPR180, CLDN10-AS1, MBNL2, SLC15A1, GPR183, AL137139.2, AL355338.1, TPP2, TNFSF13B, COL4A2, COL4A1, RAB20, ARHGEF7-AS2, AL353704.1, ENSG00000289354, GRTP1-AS1, GRTP1, AL355075.6, TEP1, RNA5SP382, RNASE11, RNASE11-AS1, RNASE12,
LOC101929718, AL161668.4, TRAV6, TRAV13-1, ENSG00000211808, TRAV41, TRAJ48, TRAJ35, TRAJ32, TRAJ14, TRAJ13, TRAJ12, TRAC, OR6J1, CDH24, LOC105370705, SLC7A8, DHRS4L1, PSME1, LTB4R, NYNRIN, ENSG00000287481, RPS27AP4, AL133372.3, AL133304.3,
LINC00609, RNU6-273P, TTC6, ENSG00000286099, MIR6076, ENSG00000258711, GNG2, AL163953.1, DLGAP5, ENSG00000279392, TBPL2, AL138995.1, SLC35F4, TOMM20L, ENSG00000258658, C14orf39, ENSG00000258764, CDC50B, PRKCH-AS1, PPP2R5E, ENSG00000261242, SYNE2, ENSG00000288779, MIR625, PLEK2,
PLEKHH1, RPL7AP5, CCDC177, AL357153.2, RGS6, ACOT4, ENSG00000288797, AC005519.1, VRTN, SYNDIG1L, PGF, VASH1, ENSG00000258569, ENSG00000288762, ENSG00000243225, RN7SL356P, AC007686.4, ISM2, ENSG00000258668, ADCK1, DIO2, DIO2-AS1, AL049775.2, AL049775.3, AL162171.1,
KCNK13, TTC7B-AS2, TTC7B, AL135818.1, AL135818.3, SLC24A4, GOLGA5, CHGA, PRIMA1, OTUB2, SERPINA11, AL356017.1, SYNE3, SYNE3-AS1, GLRX5, SNHG10, SCARNA13, TCL1A, ENSG00000258793, ATG2B, GSKIP, DEGS2, MIR345, MEG3, SNORD114-28,
SNORD114-27, AL355836.4, ENSG00000258404, ENSG00000289862, ENSG00000289917, MIR203A, MIR203B, VESTAR, JAG2, MIR4537, ENSG00000254279, IGHV5-78, MIR5195, ENSG00000259098, CYFIP1, ENSG00000214265, SNURF, APBA2, LINC02352, CHRNA7, ARHGAP11A, ENSG00000262728, ARHGAP11A-SCG5, GREM1-AS1, FMN1,
GOLGA8A, ENSG00000259917, ACTC1, GJD2-DT, LINC02345, FSIP1, LOC105370941, BMF, PAK6-AS1, CCDC9B, RPUSD2, ITPKA, LTK, ENSG00000259838, MAPKBP1, RNA5SP393, LOC105370792, SPTBN5, EHD4, PLA2G4E-AS1, SLC28A2-AS1, AC051619.11, COXFA4L3, AC090527.3, AC066612.2,
CEP152, ENSG00000259700, DTWD1, FAM227B, USP8, TRPM7, LOC128092252, DMXL2, SCG3, AC023906.2, AC023906.3, ENSG00000259709, ONECUT1, LOC101928499, RAB27A, AC018926.2, AC068726.1, ENSG00000259285, ENSG00000259353, ENSG00000259738, ENSG00000273721, VPS13C, ENSG00000259251, RPS27L, MIR422A,
PLEKHO2, ENSG00000249240, SPG21, SNORA24B, RNU5B-1, ENSG00000289992, ENSG00000249271, ENSG00000243404, LINC01169, SKOR1-AS1, EWSAT1, HCN4, ENSG00000260469, LOXL1-AS1, MIR4513, ENSG00000260483, ENSG00000260235, AC105020.2, AC105020.5, CSPG4, AC027243.1, DNAJA4, DNAJA4-DT, CEMIP, ENSG00000277782,
CFAP161, SAXO2, HOMER2, RAMAC, NTRK3, ENSG00000228998, RN7SL736P, ZNF774, LOC105370969, FES, ENSG00000258665, ENSG00000259064, FAM174B, MCTP2, ENSG00000259275, ADAMTS17, PCSK6, RGS11, MIR5587, WFIKKN1, ENSG00000279255, CCDC78, MSLN, ENSG00000259910, UBE2I,
AC120498.9, UNKL-AS1, ENSG00000278987, IGFALS, SNORA64, NOXO1, PKD1-AS1, CASKIN1, DNASE1L2, AC106820.4, PRSS30P, FLYWCH2, LOC124903629, AC025283.2, NLRC3, SLX4, ENSG00000288935, GLIS2-AS1, AC012676.3, SMIM22, ENSG00000285952, PPL, SEC14L5, ENSG00000260338, ABAT,
GRIN2A, TEKT5, SNN, AC010333.3, U95743.1, MIR193B, TMC7, COQ7, COQ7-DT, TMC5, AC130456.4, HS3ST2, LOC107984851, LOC112268176, AC008870.1, ENSG00000262587, LCMT1P1, GSG1L, SBK1, LOC124903670, NUPR1, ENSG00000260908, LOC101928215, ENSG00000205534, ENSG00000279583,
ENSG00000289181, TLCD3B, ITGAL, RNU7-61P, PRSS8, PYDC1, AC026471.3, LOC105371200, TP53TG3GP, ENSG00000280376, MYLK3, LOC100420642, AC096996.2, ABCC11, CNEP1R1, LINC02128, AC009166.3, SALL1, LOC105371256, ENSG00000289307, IRX5, AC007495.1, MT1F, CCL22, CX3CL1,
POLR2C, CCDC102A, DRC7, ENSG00000288753, CFAP263, AC009081.1, CDH11, AC009055.2, ENSG00000246898, AC027682.4, EDC4, NRN1L, AC126773.6, CDH3-AS1, LOC100420066, AC012184.1, ST3GAL2, AC009127.1, PMFBP1, MLKL, MON1B, NUDT7, MAF, LINC01229, LINC01227
